Organism: Homo sapiens
Source: DisGeNET, curated associations
Class: Disease or Syndrome

Associated genes (5):
- MITF (melanocyte inducing transcription factor): score 0.31; CTD; 1 papers
- KRT14 (keratin 14): score 0.30; CTD; 1 papers
- MPV17 (mitochondrial inner membrane protein MPV17): score 0.30; CTD; 1 papers
- MASP1 (MBL associated serine protease 1): score 0.30; CTD; 1 papers
- COLEC11 (collectin subfamily member 11): score 0.30; CTD; 1 papers

Disease: Pigmentation Disorders
UMLS: C0549567
